# SSB (small RNA binding exonuclease protection factor La)

Organism: Homo sapiens
Source: RegNetwork

Targets (5):
HAP1, LAMB1, NUCLEOLIN, SSB, XIAP
